# provirus

Organism: Homo sapiens
Source: Harmonizome dataset COMPARTMENTS Text-mining Protein Localization Evidence Scores
Set type: cellular component
Association: protein-cellular component associations from automated text-mining of biomedical literature
Measurement: association by text-mining

The name given to a viral genome after it has been integrated into the host genome; particularly applies to retroviruses and is a required part of the retroviral replication cycle. (Gene Ontology, GO_0019038)

Genes (312):
CD4, CCR5, APOBEC3G, ERVW-1, HBZ, PIM2, MYC, PIM1, MMP11, PIM3, TAT, IL2, ERV3-1, ACOT1, TMC6, CLEC10A, CENPV, TMEM154, CD34, MYB, CD7, CRLF1, SRC, GFI1, HOXB8,
APOBEC3F, PSIP1, ERVFRD-1, CD5, INTS1, IFNA1, CCNT1, IL3, ABL1, BST2, FRAT1, APOBEC3B, SERPINH1, APOBEC3H, HLA-A, CSF1R, AHI1, DUT, RNASEL, CDA, EVI5, TNF, NSG2, IL2RA, SPI1,
CARTPT, HLA-C, TRIM28, CNTN2, ADA, APOBEC3C, HNRNPM, SRSF1, HDAC9, HOXD9, APOBEC3D, MNX1, CAMKV, NFIB, PDGFB, FBXW4, NFIA, IL16, CDK9, NFIC, TNPO3, NFIX, GLB1, IL9R, BTK,
FOXG1, ZKSCAN8, ZRSR2P1, LTV1, SMIM7, FGF4, FES, HOXA9, ISG20, TRIM5, SOX4, DNMT3A, FPR1, DHFR, CD79A, PSMD7, PPIA, SETDB1, WNT10B, CCL3, ATPAF1, KNTC1, FOXP3, BRD3, TIA1,
XPR1, ACTG1, PBX1, SAMHD1, EVI2A, CSF2, IDH1, IGHM, IL7, NPTN, UNCX, IFNL3, CD38, CREB1, ZSCAN16, TOX4, FOS, IGLV6-57, JDP2, CDYL2, ISG15, DEFB127, LCK, VBP1, KRAS,
HOXA6, BCL11A, EPO, FLT3, HOXB4, CCL3L1, CCL22, SPTA1, MCM8, PGK1, CD69, DEFB106B, LGSN, CD19, NPM3, IL2RG, SYTL3, DNMT3B, ACP1, TP53, EPOR, MGMT, HLA-B, HLA-E, NCAM1,
HRAS, TAF8, NOTCH1, IL4, ACTB, GIN1, RSPO1, AKTIP, REV3L, TLX1, BACH2, ANOS1, ZFP91, TMEM11, MOV10, NR3C1, YY1, HDAC1, KITLG, DBT, FCSK, SMARCB1, GBA1, NF1, SLC1A4,
CXCR4, ZNF165, EIF3E, PAK5, IDH2, NOG, TRIB2, FAM120B, CREBBP, PTPRC, TMEM132D, CD244, PDE6D, THY1, RUNX3, FGF1, GBP3, TNFRSF8, APOBEC3A, FGF3, TLL2, KLF4, ZNF91, SP1, ZKSCAN7,
ETS1, ATL2, HECW1, MEX3D, CNTN3, HNRNPA1, PDE1B, REL, B2M, RSPO2, RASGRP1, CCND2, TRAC, NRAS, NOTCH4, OAS1, CD28, IDUA, PRF1, KLF3, IRF8, FOXL1, B3GAT1, SEMG1, GZMB,
TMEM131, CD27, TXNDC5, NSMF, DDN, PIDD1, NUP98, CDK8, JUND, NAP1L2, BRD4, XPO1, SLC1A5, USF2, CD68, CASS4, PLVAP, TACSTD2, CACNA2D4, USP11, FGR, CDYL, SPTB, ZNF521, MECOM,
MAGEA3, SNRNP27, GPX8, HBG2, CA3, ITGAL, PDE8A, IGF2BP1, PTPN2, HBB, MCF2, BCL11B, SPATA21, GCOM1, GDF3, PRDM14, ICOS, SH2D1A, CXCL12, MYCL, AKAP7, TIAM1, TOP1, NFKB2, DHX9,
TFCP2, CR1, NADK, FLT1, CXCL10, RASGRP2, PDPN, IRF3, KCNH6, CAND2, JUN, CCR3, ADAR, WNT10A, EEF1A1P6, PCGF2, CDKN2B, MEIS1, PXT1, NT5C, DPPA4, SLC15A3, BMI1, TMEM38A, REV1,
DEFA1B, GTF2I, GRSF1, FASLG, SMARCA2, ALB, ZHX2, TBP, HTN3, UBE2J1, DEFA1, CPZ
